# myostatin-related muscle hypertrophy

Organism: Homo sapiens
Source: DISEASES (Jensen lab), knowledge channel; confidence from 1 to 5

A muscle tissue disease characterized by increased muscle bulk and strength that has material basis in homozygous mutation in the MSTN gene on chromosome 2q32.2.

Genes annotated directly (1):
- MSTN (myostatin): confidence 5, MedlinePlus

Identifier: DOID:0111072
Synonyms: MSLHP; MSTN-RELATED CONDITION; muscle hypertrophy syndrome
Parent terms: is a muscle tissue disease; is a Hypertrophy
